Organism: Bos taurus
Source: Gene Ontology annotations
Aspect: biological process
Evidence codes: IEA electronic annotation; IMP mutant phenotype

Genes annotated directly (1):
- NOS3 (nitric oxide synthase 3): involved in, IMP (occurs in aortic endothelial cell; part of cellular response to laminar fluid shear stress) PMID:21106532

Genes annotated directly: involved in, IEA (4):
MIA3, WNK1, AKT1, ASS1

Further genes annotated to more specific terms (61):
ANXA1, ARG1, ARG2, ASCL2, BCL6, BMP4, CBLB, CD274, CD69, CEBPB, CSK, CTLA4, DAPL1, DLG5, FGL1, FOXJ1, FOXP3, FYN, GLI3, GLMN, GPNMB, IHH, IL4I1, ILDR2, IRF1,
JAK3, KLF4, LAG3, LAPTM5, LAX1, LGALS9, LOC507201, LOC615045, LOXL3, PAG1, PDCD1, PDCD1LG2, PLA2G2D3, PLA2G5, PRKAR1A, PTPN22, RC3H1, RC3H2, RIPOR2, SCRIB, SDC4, SMAD7, SOCS1, SOCS5, TBX21,
TIGIT, TIPE2, TMEM131L, TNFRSF21, TWSG1, UFL1, VSIG4, VSIR, VTCN1, ZC3H12A, ZC3H8

GO term: negative regulation of leukocyte cell-cell adhesion
Any process that stops, prevents or reduces the frequency, rate or extent of leukocyte cell-cell adhesion.
Identifier: GO:1903038
Synonyms: down regulation of leukocyte adhesion; down regulation of leukocyte cell adhesion; down regulation of leukocyte cell-cell adhesion; down-regulation of leukocyte adhesion; down-regulation of leukocyte cell adhesion; down-regulation of leukocyte cell-cell adhesion
Parent terms: is a negative regulation of cell-cell adhesion; is a regulation of leukocyte cell-cell adhesion
Regulates: negatively regulates leukocyte cell-cell adhesion
Child terms with annotated genes: negative regulation of T cell activation (60); negative regulation of leukocyte adhesion to vascular endothelial cell (1)
